# senile cataract

Organism: Xenopus tropicalis
Source: Alliance of Genome Resources disease annotations
Evidence codes: IEA electronic annotation

A cataract that is characterized by thickening and loss of transparency of the lens with age progression, caused by a multifactorial etiology related to aging.

Associated genes (20):
- atm (ATM serine/threonine kinase): implicated via orthology, IEA based on ATM (Hsa)
- cat (catalase, gene 1): marker via orthology, IEA based on CAT (Hsa)
- cat.2 (catalase, gene 2): marker via orthology, IEA based on CAT (Hsa)
- cat.3 (catalase, gene 3): marker via orthology, IEA based on CAT (Hsa)
- cdkn1b (cyclin-dependent kinase inhibitor 1B (p27, Kip1)): marker via orthology, IEA based on CDKN1B (Hsa)
- ercc2 (excision repair cross-complementation group 2): implicated via orthology, IEA based on ERCC2 (Hsa)
- gsr (glutathione reductase): marker via orthology, IEA based on GSR (Hsa)
- gstm1 (glutathione S-transferase mu 1): implicated via orthology, IEA based on GSTM1 (Hsa)
- gstt1 (glutathione S-transferase theta 1): implicated via orthology, IEA based on GSTT1 (Hsa)
- hsp70 (heat shock 70kDa protein): implicated via orthology, IEA based on HSPA1B (Hsa)
- hspa1b (heat shock protein family A (Hsp70) member 1B): implicated via orthology, IEA based on HSPA1B (Hsa)
- hspa1l (heat shock protein family A (Hsp70) member 1 like): implicated via orthology, IEA based on HSPA1B (Hsa)
- LOC100488960 (metallothionein): marker via orthology, IEA based on MT2A (Hsa)
- LOC100490385 (glutathione S-transferase P 1): implicated via orthology, IEA based on GSTP1 (Hsa)
- LOC101730710 (glutathione S-transferase P 1): implicated via orthology, IEA based on GSTP1 (Hsa)
- ogg1 (8-oxoguanine DNA glycosylase): implicated via orthology, IEA based on OGG1 (Hsa)
- sirt1 (sirtuin 1): marker via orthology, IEA based on SIRT1 (Hsa)
- wrn (Werner syndrome, RecQ helicase-like): implicated via orthology, IEA based on WRN (Hsa)
- XB22062350 (provisional ortholog of N-acetyltransferase 2): implicated via orthology, IEA based on NAT2 (Hsa)
- xrcc1 (X-ray repair complementing defective repair in Chinese hamster cells 1): implicated via orthology, IEA based on XRCC1 (Hsa)

Further genes annotated to more specific terms (1):
fto

Identifier: DOID:9669
Synonyms: age-related cataract
Parent terms: is a cataract; is a Diseases of the Aged
Child terms with annotated genes: nuclear senile cataract (1)
